# T53-Cortex Female 1W

Organism: Rattus norvegicus
Source: Enrichr library MoTrPAC 2023
Set type: genes responding to endurance training in rat tissues
Resource: https://motrpac-data.org/

Up-regulated or higher (6):
- Klhl22 (kelch-like family member 22)
- Gns (glucosamine (N-acetyl)-6-sulfatase)
- Aldh18a1 (aldehyde dehydrogenase 18 family, member A1)
- Ecm2 (extracellular matrix protein 2)
- Pklr (pyruvate kinase L/R)
- Parm1 (prostate androgen-regulated mucin-like protein 1)

Down-regulated or lower (6):
AABR07006049.2, AABR07006310.1, AABR07067882.1, C3, Mboat7, Pigg
